# cytoplasmic dynein complex (GO:0005868)

Organism: Caenorhabditis elegans
Source: WormEnrichr library GO Cellular Component AutoRIF
Set type: genes linked to the term through PubMed papers that mention both

Genes (44):
osm-5, dog-1, pkc-3, src-1, unc-116, unc-5, sep-1, unc-104, cdk-5, dlg-1, lin-5, cil-7, gpa-16, dnc-1, lis-1, dnc-2, sun-1, aspm-1, unc-16, xbx-1, daf-10, cyb-3, apl-1, pct-1, F46C5.9,
bicd-1, mes-1, mex-5, gsk-3, ykt-6, mex-6, dnc-3, goa-1, dhc-1, let-99, che-11, cdk-1, che-2, dli-1, gpr-2, zyg-12, gpr-1, mdf-1, cyy-1
